Lateral plasma membrane
Homo sapiens, Enrichr library Jensen COMPARTMENTS

Set type: proteins located in a subcellular compartment
Resource: http://compartments.jensenlab.org/

Genes (47):
- VANGL2 (VANGL planar cell polarity protein 2)
- DLG1 (discs large MAGUK scaffold protein 1)
- IQGAP1 (IQ motif containing GTPase activating protein 1)
- POPDC1 (popeye domain cAMP effector 1)
- RAB13 (RAB13, member RAS oncogene family)
- JUP (junction plakoglobin)
- ARL2 (ARF like GTPase 2)
- ANXA1 (annexin A1)
- KCNB1 (potassium voltage-gated channel subfamily B member 1)
- CLDN1 (claudin 1)
- CLDN15 (claudin 15)
- NSG1 (neuronal vesicle trafficking associated 1)
- CDH1 (cadherin 1)
- FZD3 (frizzled class receptor 3)
- TBCD (tubulin folding cofactor D)
- AKAP7 (A-kinase anchoring protein 7)
- DSG1 (desmoglein 1)
- APC (APC regulator of Wnt signaling pathway)
- CLDN12 (claudin 12)
- ANK3 (ankyrin 3)
- PTPRO (protein tyrosine phosphatase receptor type O)
- MTCL1 (microtubule crosslinking factor 1)
- GJB2 (gap junction protein beta 2)
- ATP6V1B1 (ATPase H+ transporting V1 subunit B1)
- AXIN1 (axin 1)
- CTNNB1 (catenin beta 1)
- MYO1C (myosin IC)
- PKD1 (polycystin 1, transient receptor potential channel interacting)
- MARK2 (microtubule affinity regulating kinase 2)
- EPCAM (epithelial cell adhesion molecule)
- SLC26A5 (solute carrier family 26 member 5)
- IQGAP3 (IQ motif containing GTPase activating protein 3)
- VANGL1 (VANGL planar cell polarity protein 1)
- CLDN3 (claudin 3)
- ABCC6 (ATP binding cassette subfamily C member 6)
- ERBB3 (erb-b2 receptor tyrosine kinase 3)
- C1QTNF5 (C1q and TNF related 5)
- MYO1A (myosin IA)
- SCN5A (sodium voltage-gated channel alpha subunit 5)
- DRD2 (dopamine receptor D2)
- DVL2 (dishevelled segment polarity protein 2)
- CEACAM1 (CEA cell adhesion molecule 1)
- CORO1C (coronin 1C)
- DSG2 (desmoglein 2)
- GJA1 (gap junction protein alpha 1)
- CLDN7 (claudin 7)
- CLDN4 (claudin 4)
